geranylgeranyl diphosphate synthase activity
Drosophila melanogaster, Gene Ontology annotations

Catalysis of the reaction: (2E,6E)-farnesyl diphosphate + isopentenyl diphosphate = (2E,6E,10E)-geranylgeranyl diphosphate + diphosphate.

Identifier: GO:0004311
Synonyms: farnesyltranstransferase activity; geranylgeranyl pyrophosphate synthase activity; geranylgeranyl pyrophosphate synthetase activity; geranylgeranyl-diphosphate synthase activity; geranylgeranyl-PP synthetase activity
Parent terms: is a prenyl diphosphate synthase activity
Aspect: molecular function
Evidence codes: IBA biological aspect of ancestor; IEA electronic annotation; ISS sequence or structural similarity

Genes annotated directly (1):
- qm (quemao): enables, IEA; ISS; IBA
